Organism: Mus musculus
Source: RegNetwork

Targets (1):
- E2f1 (E2F transcription factor 1)

Regulator: Ndnl2 (NSE3 homolog, SMC5-SMC6 complex component)
